Organism: Homo sapiens
Source: DISEASES (Jensen lab), knowledge channel; confidence from 1 to 5

Genes annotated directly (6):
- GNPAT (glyceronephosphate O-acyltransferase): confidence 5, MedlinePlus | confidence 4, UniProtKB-KW
- PEX5 (peroxisomal biogenesis factor 5): confidence 4, UniProtKB-KW
- PEX7 (peroxisomal biogenesis factor 7): confidence 5, MedlinePlus | confidence 4, UniProtKB-KW
- ARSL (arylsulfatase L): confidence 5, MedlinePlus
- EBP (EBP cholestenol delta-isomerase): confidence 5, MedlinePlus
- AGPS (alkylglycerone phosphate synthase): confidence 5, MedlinePlus | confidence 4, UniProtKB-KW

Term: chondrodysplasia punctata
A syndrome that is characterized by abnormal calcification of the epiphyses, causing stippling in radiography.
Identifier: DOID:2581
Synonyms: chondrodysplasia calcificans congenita; chondrodysplasia punctata congenita; chondrodysplasia punctata syndrome; chondrodystrophia calcificans congenita; dysplasia epiphysialis punctata; stippled epiphyses
Parent terms: is a monogenic disease; is a syndrome; is a osteochondrodysplasia
Child terms with annotated genes: X-linked chondrodysplasia punctata 1 (1); X-linked chondrodysplasia punctata 2 (1); rhizomelic chondrodysplasia punctata (4)
